# branchiootorenal syndrome

Organism: Xenopus laevis
Source: Alliance of Genome Resources disease annotations
Evidence codes: IEA electronic annotation

A syndrome characterized by branchial arch anomalies (branchial fistulas, clefts, or cysts), hearing impairment, structural defects of the outer, middle, and inner ear, and renal abnormalities.

Associated genes (6):
- pax1.L (paired box 1 L homeolog): implicated via orthology, IEA based on PAX1 (Hsa)
- six1.L (SIX homeobox 1 L homeolog): implicated via orthology, IEA based on SIX1 (Hsa)
- eya1.L (EYA transcriptional coactivator and phosphatase 1 L homeolog): implicated via orthology, IEA based on EYA1 (Hsa)
- eya1.S (EYA transcriptional coactivator and phosphatase 1 S homeolog): implicated via orthology, IEA based on EYA1 (Hsa)
- pax1.S (paired box 1 S homeolog): implicated via orthology, IEA based on PAX1 (Hsa)
- six1.S (SIX homeobox 1 S homeolog): implicated via orthology, IEA based on SIX1 (Hsa)

Identifier: DOID:14702
Synonyms: BOR syndrome; branchio-otorenal dysplasia; branchiootorenal dysplasia; BRANCHIOOTORENAL SPECTRUM DISORDERS; Branchio-Oto-Renal Syndrome; Branchio-Otorenal Syndrome
Parent terms: is a autosomal dominant disease; is a chromosomal disease; is a syndrome; is a Premature Aging; is a Multiple Abnormalities
Child terms with annotated genes: branchiootic syndrome (4); branchiootorenal syndrome 1 (2)
